AKAP3 (Homo sapiens): relations recorded in MSigDB transcription factor motif sets

AKAP3 has its expression controlled by ATF3; FOXO4; NR1H4; PGR; RUNX1.